Organism: Homo sapiens
Source: Enrichr library Azimuth 2023
Set type: marker genes of a cell type
Resource: https://azimuth.hubmapconsortium.org/

Genes (9):
PHOX2B, VIP, RNASE1, HMX2, TLX2, CD81, NFIX, GAL, TUBA1A

Gene list: Fetal Development-L2-Pancreas-ENS Neurons
